Autoantibody measurement
Homo sapiens, DisGeNET, all sources

UMLS: C1272321
Class: Laboratory Procedure

Score 0.1 to 0.3 (27):
ABO APOC4 BCL3 CLU ERBB3 IL2RA INS NECTIN2 ATXN2 TCF7L2 TYK2 SH2B3 TOMM40 CD226 CLEC16A PTPN22 UBASH3A CDKAL1 MARK4 BACH2 IFIH1 IKZF4 SLC30A8 PPP1R37 INS-IGF2
APOC4-APOC2 LINC01339
